GO term: histone H3S10 kinase activity
Species: Nakaseomyces glabratus CBS 138
Database: Gene Ontology annotations
Description: Catalysis of the reaction: histone H3-serine (position 10) + ATP = histone H3-phosphoserine (position 10) + ADP. This reaction is the addition of a phosphate group to the serine residue at position 10 of histone H3.
Identifier: GO:0035175
Synonyms: histone kinase activity (H3-S10 specific); histone serine kinase activity (H3-S10 specific); histone-serine kinase activity (H3-S10 specific)
Parent terms: is a protein serine/threonine kinase activity; is a histone H3 kinase activity
Aspect: molecular function
Evidence codes: IEA electronic annotation

Genes annotated directly (1):
- CAGL0E05720g: enables, IEA
